Pathway: Signaling by EGFR
Species: Rattus norvegicus
Database: Reactome, Enrichment Map gene sets
Identifier: R-RNO-177929.1
Note: members projected from human orthologs

Genes (48):
Ubc, Sh3gl2, Ereg, Pik3ca, Grb2, Hbegf, Egf, Cbl, Gab1, Spry2, Rps27a, Sack1b, Sh3gl1, Egfr, Shc1, Csk, Btc, Sh3gl3, Sack1d, Tgfa, Cdc42, Eps15, Aamp, Arhgef7, Pik3r1,
Nras, Lrig1, Sos1, Eps15l1, Ptpn12, Hgs, Hras, Kras, Sack1a, Ubb, Ubbl1, Src, Pag1, Stam2, Stam, Pxn, Sh3kbp1, Ptpn3, Epn1, Areg, Spry1, Ptpn11, Plcg1
